Organism: Arabidopsis thaliana
Source: Gene Ontology annotations
Aspect: molecular function
Evidence codes: EXP inferred from experiment; IDA direct assay; IEA electronic annotation

Genes annotated directly (2):
- URH1 (uridine-ribohydrolase 1): enables, IDA PMID:21235647; EXP PMID:30787180; IEA
- URH2 (uridine-ribohydrolase 2): enables, EXP PMID:30787180; IEA

GO term: xanthosine nucleotidase activity
Catalysis of the reaction: xanthosine + H2O = D-ribose + xanthine.
Identifier: GO:0072585
Synonyms: xanthosine ribohydrolase activity
Parent terms: is a purine nucleosidase activity
